# TBX15 (T-box transcription factor 15)

Organism: Homo sapiens
Source: ChEA3 tissue library, all tissues
Content: genes co-expressed with the factor in samples of this tissue

Co-expressed genes (300):
CACNA1S, MYF6, PYGM, ATP2A1, CASQ1, RYR1, MYOZ1, MYOT, AMPD1, SCN4A, MYBPC1, KLHL41, MYL1, C10orf71, TNNI2, TXLNB, FITM1, RP11-766F14.2, MYPN, KLHL40, ANKRD23, ENO3, SLN, MYADML2, PPP1R3A,
TNNT1, TNNC2, XIRP2, NT5C1A, NEB, TNNT3, SMTNL1, MYBPC2, SGCA, PPP1R3C, CA3, RPL3L, PDLIM3, TRDN, MYLK2, CFL2, SMTNL2, TMOD4, APOBEC2, SMCO1, TMEM38A, ASB10, MYH2, CKM, HJV,
FYCO1, DHRS7C, ADSS1, SYPL2, KLHL38, STAC3, LMOD2, FBP2, OBSCN, TRIM54, CAVIN4, DUSP13B, FHL3, TCAP, LRRC39, ASB5, PEBP4, CACNG1, FHL1, ACTA1, FBXO40, PGAM2, TPM2, PPDPFL, MYOZ3,
SRL, JPH2, CMYA5, HSPB2, PERM1, PRKAG3, STYXL2, MYOM3, UCP3, USP13, LRRC14B, CORO6, TNNC1, VGLL2, TNNI1, ASB2, RPL7P3, TCEA3, ACTN3, PLPP7, COX6A2, NRAP, SGCG, MB, SHISA4,
ABRA, LRRC2, HSPB2-C11orf52, PGM1, COQ8A, SEMA6C, MYH1, PFKFB1, SVIL, TMEM52, AGL, ALPK3, RBM24, YIPF7, LMCD1, CH17-472G23.4, MYOM1, KCNJ12, KLHL31, JPH1, DUSP29, TTN, SH3BGR, MYL11, SMPX,
LDB3, DCAF6, CAND2, MYO18B, MUSK, ART1, SPEG, CLCN1, KBTBD12, RBMS3, RAPSN, UNC45B, PROB1, MSS51, SMYD1, CSRP3, PDE4DIP, CKMT2, MYOM2, PACSIN3, ANKRD2, SYNPO, AC013461.1, ART3, ASB11,
ADAMTS5, FBXO32, CALML6, AGBL1, TTC4P1, HSPB6, BIN1, SRPK3, OPTN, SIX1, CLIC5, LRRC20, ACTN2, PHKA1, WI2-1896O14.1, CHRNA1, SNTA1, GYS1, POPDC3, TACC2, CLTCL1, RP11-451G4.2, SYNPO2L, PFKM, PPP2R3A,
MSTN, SLC25A4, CAP2, ASB15, CDH13, NNMT, FXYD1, GAMT, HSPB3, HOXC10, KLHL34, RTN2, EPS8, ABLIM2, AC096949.1, LDHD, HSPB8, DES, MUSTN1, MYL3, SYNM, MYH7, STBD1, DDIT4L, ADPRHL1,
ZYG11B, MFAP5, MYLK4, CACNB1, PTP4A3, DDR2, YBX3, KLHL30, ACHE, NEXN, KIF1C, ZBTB47, ITGB1BP2, C1orf198, PLCD4, ATP1B4, SSPN, TRIM55, XIRP1, TRIM63, FKBP9, ANXA2, CAV3, HHATL, CYP51A1P3,
MYO18A, IDI2, RP11-340E6.1, CHRND, CAV1, HRC, CASTOR2, SLC25A12, GPD1L, EGFLAM, ACTC1, DYRK1B, BNC2, KCNJ11, ASB14, MAP4, KIF13A, MAMSTR, UBR3, CYB5R1, PDGFC, CACNA2D1, KDELR3, UACA, MYF5,
LMOD3, FILIP1L, NFE2L1, PRKAA2, PRRX1, SLC20A2, RGS9BP, DUSP26, PHYH, PDK2, FAM114A1, PPP1R27, RHOBTB1, PADI2, SPTB, ATP2A2, NMRK2, MACROD1, GHR, LGALS1, VAMP5, FSD2, CRAT, MAPK12, PPP1R1A,
LAMA2, KCNS3, PHKG1, FNDC5, FBN1, PPP1R3B, ARID5B, AC133551.1, SETD7, DUSP3, AK1, COPZ2, TEAD1, CALU, ALPK2, SAMD4A, AXL, OGDH, FHL5, LMO7, FAM47E-STBD1, KY, PDLIM5, TMEM233, BTBD1
